# cfa-miR-325

Organism: Canis lupus familiaris
Source: miRDB v6.0
Method: targets predicted by MirTarget, scored from 50 to 100; a score above 80 is most likely real

Predicted targets, score 80 to 90 (9):
- CEP57 (centrosomal protein 57)
- POLR1F (RNA polymerase I subunit F)
- CAMK2D (calcium/calmodulin dependent protein kinase II delta)
- LARP4 (La ribonucleoprotein 4)
- WNK1 (WNK lysine deficient protein kinase 1)
- IDH1 (isocitrate dehydrogenase (NADP(+)) 1)
- OMP (olfactory marker protein)
- ROCK1 (Rho associated coiled-coil containing protein kinase 1)
- HIRA (histone cell cycle regulator)

Predicted targets, score 90 to 100 (4):
PACC1 TTLL7 ITCH FLCN

Transcript models since retired from RefSeq, score 80 or more (35):
XM_014108327 XM_014108345 XM_014108339 XM_014108335 XM_005635278 XM_005619510 XM_856322 XM_005637356 XM_014112398 XM_014108332 XM_014108334 XM_005639981 XM_014118530 XM_005619508 XM_014108325 XM_005619509 XM_014108333 XM_014108326 XM_014108328 XM_014108340 XM_005619512 XM_014118532 XM_005619511 XM_014119147 XM_005618315
XM_537186 XM_014108342 XM_014107005 XM_014114919 XM_014108331 XM_014118531 XM_014108330 XM_005618314 XM_014118259 XM_014108329
